abnormal oviduct epithelium motile cilium morphology
Mus musculus, Mouse Genome Informatics, Mammalian Phenotype annotations of single-gene genotypes

any structural anomaly of the multiple epithelial tiny, motile hair-like projections, which have a variable arrangement of axonemal microtubules, contains molecular motors, and beat with a characteristic whip-like pattern that promote transport of fluids and other cells across the epithelium of the oviduct

Identifier: MP:0011644
Synonyms: abnormal oviduct epithelial motile cilia morphology; abnormal oviduct epithelial motile cilium morphology
Parent terms: is a abnormal oviduct morphology; is a abnormal motile cilium morphology
Child terms with annotated genes: absent oviduct epithelium motile cilium (2)

Genes whose perturbation gives this phenotype (3):
- Kif19a (kinesin family member 19A): Kif19a<tm1Noh>/Kif19a<tm1Noh> PMID:23168168; Kif19a<tm1Noh>/Kif19a<+> PMID:23168168
- Tubb4b (tubulin, beta 4B class IVB): Tubb4b<tm2b(EUCOMM)Wtsi>/Tubb4b<tm2b(EUCOMM)Wtsi> PMID:38031972
- Mcidas (multiciliate differentiation and DNA synthesis associated cell cycle protein): Mcidas<em1Sroy>/Mcidas<em1Sroy> PMID:30877126

Further genes annotated to more specific terms (2):
Gmnc, Foxj1
